Organism: Sus scrofa
Source: Gene Ontology annotations
Aspect: molecular function
Evidence codes: IBA biological aspect of ancestor; IEA electronic annotation

Genes annotated directly (1):
- HS2ST1: enables, IBA; IEA

GO term: heparan sulfate 2-sulfotransferase activity
Catalysis of the reaction: 3'-phosphoadenosine 5'-phosphosulfate + heparan sulfate = adenosine 3',5'-bisphosphate + heparan sulfate 2-O-sulfate; results in 2-O-sulfation of iduronic acid residues in heparan sulfate.
Identifier: GO:0004394
Synonyms: heparan sulfate 2-O-sulfotransferase activity; heparan-sulfate 2-O-sulphotransferase activity
Parent terms: is a heparan sulfate sulfotransferase activity
